Disease: hemarthrosis
Species: Mus musculus
Database: Alliance of Genome Resources disease annotations
Description: Bleeding into the joints. It may arise from trauma or spontaneously in patients with hemophilia.
Identifier: DOID:801
Synonyms: Hemarthroses
Parent terms: is a arthropathy; is a Hemorrhage
Evidence codes: IEA electronic annotation

Associated genes (1):
- F8 (coagulation factor VIII): implicated via orthology, IEA based on F8 (Rno)
